Organism: Homo sapiens
Source: miEAA, GO Annotations indirect mature

microRNAs (19):
hsa-miR-27b-3p, hsa-miR-33b-5p, hsa-miR-20a-5p, hsa-miR-26b-5p, hsa-miR-33a-3p, hsa-miR-20b-5p, hsa-miR-19a-3p, hsa-miR-27a-3p, hsa-miR-148a-5p, hsa-miR-519d-3p, hsa-miR-33b-3p, hsa-miR-106b-5p, hsa-miR-33a-5p, hsa-miR-302a-3p, hsa-miR-17-5p, hsa-miR-128-3p, hsa-miR-26a-5p, hsa-miR-613, hsa-miR-93-5p

microRNA set: regulation of high-density lipoprotein particle assembly (GO:0090107)
